Organism: Rattus norvegicus
Source: Gene Ontology annotations
Aspect: biological process
Evidence codes: IMP mutant phenotype; ISO sequence orthology; ISS sequence or structural similarity

Genes annotated directly (4):
- Atp2a1 (ATPase sarcoplasmic/endoplasmic reticulum Ca2+ transporting 1): involved in, ISS; ISO
- Atp1a2 (ATPase Na+/K+ transporting subunit alpha 2): acts upstream of or within, ISO
- Arg2 (arginase 2): involved in, IMP PMID:16537391
- Grk2 (G protein-coupled receptor kinase 2): involved in, ISO

Further genes annotated to more specific terms (7):
Adcy10, Adrb3, Bin1, Mir30e, Pde5a, Sri, Zc3h12a

GO term: negative regulation of striated muscle contraction
Any process that stops, prevents, or reduces the frequency, rate or extent of striated muscle contraction.
Identifier: GO:0045988
Synonyms: down regulation of striated muscle contraction; down-regulation of striated muscle contraction; downregulation of striated muscle contraction
Parent terms: is a regulation of striated muscle contraction; is a negative regulation of muscle contraction
Regulates: negatively regulates striated muscle contraction
Child terms with annotated genes: negative regulation of cardiac muscle contraction (7)
